GO term: type I oncostatin-M receptor complex
Species: Homo sapiens
Database: Gene Ontology annotations
Description: A heterodimeric receptor for the cytokine oncostatin-M (OSM). In humans the receptor complex is made up of the gene products gp130 and OSMR-beta.
Identifier: GO:0005900
Parent terms: is a plasma membrane signaling receptor complex
Aspect: cellular component
Evidence codes: IDA direct assay; IEA electronic annotation

Genes annotated directly (2):
- IL6ST (interleukin 6 cytokine family signal transducer): part of, IDA PMID:39532904; IDA PMID:8999038; IEA
- OSMR (oncostatin M receptor): part of, IDA PMID:39532904; IDA PMID:8999038; IEA
